# central nervous system neuron development

Organism: Danio rerio
Source: ZFIN single-gene phenotypes, by affected structure or process
Aspect: biological process

The process whose specific outcome is the progression of a neuron whose cell body is located in the central nervous system, from initial commitment of the cell to a neuronal fate, to the fully functional differentiated neuron.

Genes whose perturbation gives this phenotype (1):
- prmt8b (protein arginine methyltransferase 8b): (disrupted) WT + MO2-prmt8b ZDB-PUB-130416-8

Further genes annotated to more specific terms (29):
atg4da, auts2a, cars2, ccsapb, cnr1, coro1a, dld, dpysl2b, gli2a, glrx2, igsf10, kctd13, kif22, kifbp, lef1, lgr4, mapk3, ncam1a, neurog1, nr4a2a, nr4a2b, ntn1a, ntn1b, pink1, ppp4ca,
robo2, tbx6, tlcd3ba, tpp1

Identifier: GO:0021954
Parent terms: is a neuron development; part of central nervous system neuron differentiation
Child terms with annotated genes: forebrain neuron development (8); central nervous system neuron axonogenesis (20); cerebellar neuron development (1)
